GO term: post-chaperonin tubulin folding pathway
Species: Rattus norvegicus
Database: Gene Ontology annotations
Description: Completion of folding of alpha- and beta-tubulin; takes place subsequent to chaperonin-mediated partial folding; mediated by a complex of folding cofactors.
Identifier: GO:0007023
Parent terms: is a tubulin complex assembly
Aspect: biological process
Evidence codes: IBA biological aspect of ancestor; IEA electronic annotation; ISO sequence orthology; ISS sequence or structural similarity

Genes annotated directly (6):
- Tbca (tubulin folding cofactor A): involved in, IEA
- Tbcb (tubulin folding cofactor B): involved in, IEA
- Tbcc (tubulin folding cofactor C): involved in, IEA; IBA; ISO
- Tbcd (tubulin folding cofactor D): involved in, IEA; ISO
- Tbce (tubulin folding cofactor E): involved in, ISS; IBA; ISO
- Tbcel (tubulin folding cofactor E-like): involved in, IBA

Shown not to apply (1):
- Rp2 (RP2 activator of ARL3 GTPase): involved in, ISO
